Phenotype: RNA modification: increased (tunicamycin)
Species: Saccharomyces cerevisiae S288C
Database: Saccharomyces Genome Database phenotype annotations
Parent terms: is a RNA modification: increased

Genes whose perturbation gives this phenotype (1):
- MED2 (Med2p): null, classical genetics, larger increase in the levels of spliced HAC1 mRNA in the stressed null mutant relative to the incre PMID:33045248
